# polyamine transmembrane transport

Organism: Mus musculus
Source: Gene Ontology annotations
Aspect: biological process
Evidence codes: IBA biological aspect of ancestor; IEA electronic annotation; ISO sequence orthology

The process in which a polyamine macromolecule is transported across a membrane.

Genes annotated directly (6):
- Atp13a2 (ATPase type 13A2): involved in, IBA; IEA; ISO
- Atp13a3 (ATPase type 13A3): involved in, IBA
- Atp13a4 (ATPase type 13A4): involved in, IBA; ISO
- Atp13a5 (ATPase type 13A5): involved in, IBA
- Slc18b1 (solute carrier family 18, subfamily B, member 1): involved in, IEA
- Slc45a4 (solute carrier family 45, member 4): involved in, IEA

Further genes annotated to more specific terms (4):
- Slc22a16 (solute carrier family 22 (organic cation transporter), member 16)
- Slc22a1 (solute carrier family 22 (organic cation transporter), member 1)
- Slc22a3 (solute carrier family 22 (organic cation transporter), member 3)
- Pou2f2 (POU domain, class 2, transcription factor 2)

Identifier: GO:1902047
Parent terms: is a polyamine transport; is a transmembrane transport
Child terms with annotated genes: spermine transmembrane transport (2); spermidine transmembrane transport (5)
